Gene set: THAP7
Species: Homo sapiens
Database: Enrichr library BioPlex 2017
Set type: proteins that physically interact with the named protein or belong to its complex
Resource: http://bioplex.hms.harvard.edu/

Genes (12):
ASH1L CEBPZ EXOC1 FBXO11 NLE1 NOP2 PUM3 RPL18A RPL26L1 RPL32 RPS27A TRIM26
